meiotic metaphase chromosome alignment
Mus musculus, Gene Ontology annotations

A chromosome localization process whereby chromosomes are positioned in a specific order and orientation at the metaphase plate (spindle equator), during meiotic chromosome segregation. This alignment ensures that each daughter cell will receive the correct number of chromosomes during cell division.

Identifier: GO:0051311
Synonyms: metaphase plate congression during meiosis
Parent terms: is a metaphase chromosome alignment; is a meiotic cell cycle process; part of meiotic chromosome segregation
Child terms with annotated genes: meiotic metaphase I homologous chromosome alignment (3); attachment of meiotic spindle microtubules to kinetochore (1)
Aspect: biological process
Evidence codes: IMP mutant phenotype

Genes annotated directly (2):
- Cenpv (centromere protein V): acts upstream of or within, IMP PMID:34764261
- Septin1 (septin 1): acts upstream of or within, IMP (occurs in oocyte) PMID:21932310

Further genes annotated to more specific terms (4):
- Brca2 (breast cancer 2, early onset)
- Knl1 (kinetochore scaffold 1)
- Mlh1 (mutL homolog 1)
- Zwint (ZW10 interactor)
